KIF9 (Homo sapiens): relations recorded in MSigDB transcription factor motif sets

KIF9 has its expression controlled by ATF4; CREB1; ELK1; MSX1; MYOD1; SP3; TAL1; TCF3; TCF4.